Organism: Drosophila melanogaster
Source: Gene Ontology annotations
Aspect: molecular function
Evidence codes: IBA biological aspect of ancestor

Genes annotated directly (2):
- Bhmt: enables, IBA
- CG10621 (uncharacterized protein): enables, IBA

GO term: S-adenosylmethionine-homocysteine S-methyltransferase activity
Catalysis of the reaction: S-adenosyl-L-methionine + L-homocysteine = S-adenosyl-L-homocysteine + L-methionine.
Identifier: GO:0008898
Parent terms: is a S-methyltransferase activity; is a S-adenosylmethionine-dependent methyltransferase activity
